# impaired pupillary reflex

Organism: Mus musculus
Source: Mouse Genome Informatics, Mammalian Phenotype annotations of single-gene genotypes

the pupil fails to constrict fully when exposed to bright light

Genes whose perturbation gives this phenotype (65):
- Plxna4 (plexin A4): Plxna4<em1(IMPC)Mbp>/Plxna4<em1(IMPC)Mbp>
- Elavl1 (ELAV like RNA binding protein 1): Elavl1<tm1b(EUCOMM)Hmgu>/Elavl1<+>
- Ash1l (ASH1 like histone lysine methyltransferase): Ash1l<tm2b(EUCOMM)Hmgu>/Ash1l<+>
- Opn4 (opsin 4 (melanopsin)): Opn4<tm4(DTA)Saha>/Opn4<tm4(DTA)Saha> PMID:18432195; Opn4<tm4(DTA)Saha>/Opn4<+> PMID:18432195
- Tmem222 (transmembrane protein 222): Tmem222<tm1b(KOMP)Mbp>/Tmem222<+>
- Cep126 (centrosomal protein 126): Cep126<tm1b(KOMP)Mbp>/Cep126<tm1b(KOMP)Mbp>
- Pou4f2 (POU domain, class 4, transcription factor 2): Pou4f2<tm1Nat>/Pou4f2<tm1Nat> PMID:19323995
- Orc6 (origin recognition complex, subunit 6): Orc6<em1(IMPC)J>/Orc6<+>
- Cog7 (component of oligomeric golgi complex 7): Cog7<tm1b(EUCOMM)Hmgu>/Cog7<+>
- Smoc1 (SPARC related modular calcium binding 1): Smoc1<tm1b(EUCOMM)Wtsi>/Smoc1<tm1b(EUCOMM)Wtsi>
- Arr3 (arrestin 3, retinal): Arr3<em1(IMPC)J>/Y
- Usp31 (ubiquitin specific peptidase 31): Usp31<em1(IMPC)H>/Usp31<em1(IMPC)H>
- Fzd4 (frizzled class receptor 4): Fzd4<tm1Nat>/Fzd4<tm1Nat> PMID:19837032
- Nsun5 (NOL1/NOP2/Sun domain family, member 5): Nsun5<tm2b(EUCOMM)Wtsi>/Nsun5<tm2b(EUCOMM)Wtsi>
- Eef1akmt2 (EEF1A lysine methyltransferase 2): Eef1akmt2<tm1b(EUCOMM)Wtsi>/Eef1akmt2<tm1b(EUCOMM)Wtsi>
- Fgf7 (fibroblast growth factor 7): Fgf7<tm1e.1(EUCOMM)Hmgu>/Fgf7<tm1e.1(EUCOMM)Hmgu>
- Aars2 (alanyl-tRNA synthetase 2, mitochondrial): Aars2<tm1(KOMP)Wtsi>/Aars2<+>
- Hsbp1l1 (heat shock factor binding protein 1-like 1): Hsbp1l1<em1(IMPC)J>/Hsbp1l1<em1(IMPC)J>
- Vopp1 (vesicular, overexpressed in cancer, prosurvival protein 1): Vopp1<em1(IMPC)J>/Vopp1<em1(IMPC)J>
- Efna4 (ephrin A4): Efna4<tm1.1(KOMP)Vlcg>/Efna4<tm1.1(KOMP)Vlcg>
- Pde6b (phosphodiesterase 6B, cGMP, rod receptor, beta polypeptide): Pde6b<rd1>/Pde6b<rd1> PMID:12522242
- Arap3 (ArfGAP with RhoGAP domain, ankyrin repeat and PH domain 3): Arap3<em1(IMPC)J>/Arap3<em1(IMPC)J>
- Mrpl22 (mitochondrial ribosomal protein L22): Mrpl22<tm1b(KOMP)Mbp>/Mrpl22<+>
- Phox2b (paired-like homeobox 2b): Phox2b<tm1Jbr>/Phox2b<+> PMID:15150159; Phox2b<Dilp1>/Phox2b<+> PMID:15150159
- Amotl2 (angiomotin-like 2): Amotl2<em1(IMPC)Mbp>/Amotl2<em1(IMPC)Mbp>
- Myo10 (myosin X): Myo10<tm2(KOMP)Wtsi>/Myo10<tm2(KOMP)Wtsi>
- Mitf (melanogenesis associated transcription factor): Mitf<Mi-Mee>/Mitf<Mi-Mee>
- Ptcd3 (pentatricopeptide repeat domain 3): Ptcd3<tm1.1(KOMP)Vlcg>/Ptcd3<+>
- Mfsd8 (major facilitator superfamily domain containing 8): Mfsd8<tm1b(EUCOMM)Hmgu>/Mfsd8<tm1b(EUCOMM)Hmgu>
- Myo7a (myosin VIIA): Myo7a<tm1b(EUCOMM)Wtsi>/Myo7a<tm1b(EUCOMM)Wtsi> PMID:31824252
- Trpm1 (transient receptor potential cation channel, subfamily M, member 1): Trpm1<tm1b(KOMP)Wtsi>/Trpm1<tm1b(KOMP)Wtsi>
- Rpl24 (ribosomal protein L24): Rpl24<Bst>/Rpl24<+> PMID:9331275
- Tyw1 (tRNA-yW synthesizing protein 1 homolog (S. cerevisiae)): Tyw1<tm1b(KOMP)Wtsi>/Tyw1<tm1b(KOMP)Wtsi>
- Adam32 (a disintegrin and metallopeptidase domain 32): Adam32<tm1b(KOMP)Wtsi>/Adam32<tm1b(KOMP)Wtsi>
- Chrna3 (cholinergic receptor, nicotinic, alpha polypeptide 3): Chrna3<tm1Bay>/Chrna3<tm1Bay> PMID:10318955
- Ap1s2 (adaptor-related protein complex 1, sigma 2 subunit): Ap1s2<em1(IMPC)Mbp>/Y
- Kif5a (kinesin family member 5A): Kif5a<tm1b(EUCOMM)Wtsi>/Kif5a<+>
- Gspt2 (G1 to S phase transition 2): Gspt2<tm1.1(KOMP)Vlcg>/Y
- Hpse2 (heparanase 2): Hpse2<em1(IMPC)J>/Hpse2<+>
- Lbr (lamin B receptor): Lbr<em1(IMPC)Tcp>/Lbr<em1(IMPC)Tcp>
- Pex6 (peroxisomal biogenesis factor 6): Pex6<em1(IMPC)Tcp>/Pex6<+>
- Fgf10 (fibroblast growth factor 10): Fgf10<tm1b(EUCOMM)Wtsi>/Fgf10<+>
- Top3a (topoisomerase (DNA) III alpha): Top3a<tm1b(EUCOMM)Hmgu>/Top3a<+>
- Elovl5 (ELOVL fatty acid elongase 5): Elovl5<em1(IMPC)Tcp>/Elovl5<em1(IMPC)Tcp>
- Grm6 (glutamate receptor, metabotropic 6): Grm6<tm1b(EUCOMM)Wtsi>/Grm6<tm1b(EUCOMM)Wtsi>
- mpc285H: mpc285H/mpc285H PMID:27534441
- Nmnat1 (nicotinamide nucleotide adenylyltransferase 1): Nmnat1<imh>/Nmnat1<imh> PMID:27207593
- Lpcat1 (lysophosphatidylcholine acyltransferase 1): Lpcat1<tm1b(EUCOMM)Hmgu>/Lpcat1<tm1b(EUCOMM)Hmgu>
- Ncald (neurocalcin delta): Ncald<tm1.1(KOMP)Vlcg>/Ncald<tm1.1(KOMP)Vlcg>
- Msn (moesin): Msn<tm1b(EUCOMM)Hmgu>/Y
- Ric8a (RIC8 guanine nucleotide exchange factor A): Ric8a<tm1b(KOMP)Wtsi>/Ric8a<+>
- Ints10 (integrator complex subunit 10): Ints10<tm1b(KOMP)Wtsi>/Ints10<+>
- Snrnp200 (small nuclear ribonucleoprotein 200 (U5)): Snrnp200<tm1b(KOMP)Mbp>/Snrnp200<+>
- Sema3e (sema domain, immunoglobulin domain (Ig), short basic domain, secreted, (semaphorin) 3E): Sema3e<em1(IMPC)H>/Sema3e<em1(IMPC)H>
- Dnaaf4 (dynein axonemal assembly factor 4): Dnaaf4<tm1b(EUCOMM)Hmgu>/Dnaaf4<+>
- Chrm3 (cholinergic receptor, muscarinic 3, cardiac): Chrm3<mpc214H>/Chrm3<mpc214H> PMID:27534441
- Ntaq1 (N-terminal glutamine amidase 1): Ntaq1<tm1.1(KOMP)Vlcg>/Ntaq1<tm1.1(KOMP)Vlcg>
- Slc6a6 (solute carrier family 6 (neurotransmitter transporter, taurine), member 6): Slc6a6<em1(IMPC)Mbp>/Slc6a6<em1(IMPC)Mbp>
- Ssbp2 (single-stranded DNA binding protein 2): Ssbp2<tm1b(KOMP)Wtsi>/Ssbp2<tm1b(KOMP)Wtsi>
- Stim2 (stromal interaction molecule 2): Stim2<tm1.1(KOMP)Vlcg>/Stim2<+>
- Zbtb43 (zinc finger and BTB domain containing 43): Zbtb43<tm1b(KOMP)Mbp>/Zbtb43<tm1b(KOMP)Mbp>
- Enpp5 (ectonucleotide pyrophosphatase/phosphodiesterase 5): Enpp5<tm1b(KOMP)Mbp>/Enpp5<tm1b(KOMP)Mbp>
- Tspyl5 (testis-specific protein, Y-encoded-like 5): Tspyl5<em1(IMPC)Tcp>/Tspyl5<em1(IMPC)Tcp>
- Mtmr3 (myotubularin related protein 3): Mtmr3<tm1b(EUCOMM)Hmgu>/Mtmr3<tm1b(EUCOMM)Hmgu>
- Glyr1 (glyoxylate reductase 1 homolog (Arabidopsis)): Glyr1<em1(IMPC)Tcp>/Glyr1<em1(IMPC)Tcp>

Identifier: MP:0006243
Synonyms: abnormal pupil dilation reaction to light; Marcus-Gunn pupil
Parent terms: is a abnormal pupillary reflex
